PSB1115
Homo sapiens, DGIdb

Targets (5):
- ADORA1 (adenosine A1 receptor): inhibitor; GuideToPharmacology
- ADORA2B (adenosine A2b receptor): inhibitor; GuideToPharmacology
- ADORA3 (adenosine A3 receptor): inhibitor; GuideToPharmacology
- CYP2D6 (cytochrome P450 family 2 subfamily D member 6 (gene/pseudogene)): DTC
- HSD17B10 (hydroxysteroid 17-beta dehydrogenase 10): DTC
